Organism: Aspergillus nidulans FGSC A4
Source: Gene Ontology annotations
Aspect: biological process
Evidence codes: IBA biological aspect of ancestor

Genes annotated directly (1):
- AN3737: involved in, IBA

Further genes annotated to more specific terms (1):
ANIA_00103

GO term: regulation of DNA damage checkpoint
Any process that modulates the frequency, rate or extent of a DNA damage checkpoint.
Identifier: GO:2000001
Parent terms: is a regulation of cellular response to stress; is a regulation of cell cycle checkpoint
Regulates: regulates DNA damage checkpoint signaling
Child terms with annotated genes: regulation of mitotic DNA damage checkpoint (1); negative regulation of DNA damage checkpoint (1)
